Hereditary Hemochromatosis
Homo sapiens, Harmonizome dataset DisGeNET Gene-Disease Associations

Link: https://www.disgenet.org/browser/0/1/0/C0392514
Set type: disease
Association: gene-disease associations curated from genetic association studies
Measurement: genetic association by data aggregation from genome-wide association and other genetic association studies

Genes (240):
EGF, PON1, BRS3, IGFBP6, STAB2, ATP7B, AKT1, OXER1, GNRH1, MCL1, SELL, AR, ADRA2B, BMP4, STIP1, CD28, ABCB1, CALR, SMAD7, ICAM1, SESN2, HHIP, VEGFA, TFRC, CD27,
SOX2, TERT, FOXC2, GLI1, HILPDA, EZH2, MYL3, SHH, CTNNB1, LGR6, GPC1, MTA1, IL1B, PARN, NRP1, PIK3CG, LGALS3, EVC2, USP14, SLC40A1, SQSTM1, EPO, ARL3, TGFB1, TNFRSF1A,
FXN, AKR1D1, GPC5, EIF4EBP1, TPO, ZIC2, SOCS1, MRGPRX1, MED9, MMP7, TUBA1B, RASSF1, CCL8, GATA4, LPAR3, ARL13B, ABCC1, BMP2, HERC4, RAB8A, NSUN2, P2RY8, FZD4, GABPA, CALCA,
TFR2, SMAD6, DECR1, DKC1, PRKCI, MPO, PCNA, CRTC1, MTOR, KIF7, UROD, GPR42, ARF6, MAPK3, HDAC9, FOXM1, AGFG1, MRGPRX3, ALAS2, NOP53, SULT1E1, PTH, E2F1, RAB23, UBE2D1,
HLA-A, FGFR3, ACO1, BCL2, VCAM1, NDP, GDF9, EDNRA, TNF, KIAA0586, PTK2B, HEPH, ACKR3, ARHGEF5, PTCH2, RAB34, PIK3CB, SOD1, IL11RA, HIF1A, FTL, PTCHD3, GLI3, CCL2, NODAL,
CD160, IREB2, DOCK11, FGF10, FOXF1, HLA-F, BMP6, IFIT3, WDR11, LCK, FGF5, KAT2B, PNPLA3, TBX5, HPGDS, GPC3, NR4A3, TP53, HLA-C, MDM4, SAG, CPLANE2, OR10A4, TGFB2, SLC11A2,
MYBPH, DYRK1B, TLR4, CHRM2, NMBR, WNT2, FDXR, CCNB1, TWIST2, MYH7, ZKSCAN8, RUNX1, HP, ADRA1A, GLI2, INTU, SUFU, CHMP2B, HFE, ABCG2, GRK2, LEP, DYNC2I2, CDKN2A, UGT1A1,
DMRT1, NDRG1, CIMAP3, POU5F1, MEF2C, FGF3, NPPB, SELE, B2M, VEGFC, GPR151, STS, MSH3, AKR1B1, CYBRD1, TMPRSS6, MRGPRX4, HLA-B, NTRK2, TUSC3, L3MBTL3, ARL6, SERPINA1, ITGB1, TF,
ZNF521, SMO, FOXE1, PIK3CD, GRB7, PCSK7, HAMP, C1QTNF6, APOE, RAB11A, LPAR2, GPRC6A, CD24, PIK3CA, CD59, SOX9, FUT1, EDNRB, MTSS1, PLK1, KCTD11, S100A9, HJV, SCN1A, SSTR4,
CD14, GATA6, PANK2, TCF4, NEO1, TRH, NF1, APC, PTCH1, NFE2L2, ABL1, HGF, CXCR6, CP, FGFRL1
